# GO0007217 tachykinin receptor signaling pathway

Organism: Homo sapiens
Source: miEAA, miRWalk GO mature

microRNAs (7):
- hsa-miR-130a-3p
- hsa-miR-206
- hsa-miR-26b-5p
- hsa-miR-302a-3p
- hsa-miR-320a-3p
- hsa-miR-335-5p
- hsa-miR-941
